GO term: aspartate-tRNA(Asn) ligase activity
Species: Rattus norvegicus
Database: Gene Ontology annotations
Description: Catalysis of the reaction: tRNA(Asx) + L-aspartate + ATP = aspartyl-tRNA(Asx) + diphosphate + AMP.
Identifier: GO:0050560
Synonyms: aspartate-tRNAAsn ligase activity
Parent terms: is a aminoacyl-tRNA ligase activity
Aspect: molecular function
Evidence codes: IEA electronic annotation; ISO sequence orthology

Genes annotated directly (1):
- Dars2 (aspartyl-tRNA synthetase 2 (mitochondrial)): enables, IEA; ISO
